HEY1 (hes related family bHLH transcription factor with YRPW motif 1)
Homo sapiens, ChEA3, ARCHS4 co-expression library

Content: the 300 genes whose expression follows the factor's most closely across public RNA-seq samples

Co-expressed genes (300):
ID4, QKI, PTN, DCLK2, NTRK2, NPAS3, GPM6B, FABP7, PCDHGC3, PMP2, CKB, SOX9, SOX8, PLVAP, COL4A1, TSPAN3, HOXD13, CSPG5, SYT11, RFX4, FEZ1, ATP1B2, LRIG1, BAALC, BCAN,
TTYH1, SOX2, SLC1A3, CTNND2, KIF1B, EFNB2, PON2, GRIA1, GFAP, SPARCL1, FIBIN, PTPRZ1, DTNA, CDO1, MLC1, DLL4, ADCYAP1R1, ZNF503, FOXC1, AMOT, FAM181B, RGMA, SCD5, CNN3, PHYHIPL,
KCNN3, MARCKSL1, FXYD6, NCAN, POU3F3, SCRN1, CDH2, LIFR, SNCAIP, SDC3, CHL1, GPRC5B, TMEFF1, ESM1, MT3, DDR1, EDNRB, BSNDP2, ID3, PNMA1, PCDHGB7, OLIG2, B4GAT1, CLU, FGFBP3,
JAM2, AQP4, C1QL1, ZNF703, BCHE, BCL6B, APP, PSRC1, TRIB2, CSNK1E, HOXD11, CRISPLD1, NFIA, NRCAM, CSRP2, EN2, TMEM255A, JAM3, KDR, MTSS2, DCLK1, DENND2A, CADM4, ITGB8, SCHIP1,
TUBB2B, BBOX1, MEGF10, ARNT2, MAGED4B, WSCD1, MAGED1, CDC42EP4, WLS, SCRG1, SALL1, OLFM2, THSD1, BBS2, CRYAB, CST3, NDRG2, TPST1, CORO2B, CERS1, LHFPL3, SEZ6L, PCDHGB6, NCAM1, FAM168A,
CREB5, RTN3, HES1, MAPK4, DOK5, ADGRL3, ROBO1, PLEKHG1, ZNF853, COL4A2, ADCY8, HEY2, LANCL2, IRS4, ATP1A2, LYPD1, TRIM9, GDF1, KIF21A, GOLM1, KLHL25, TCF4, ABI2, BASP1, SEPTIN2,
CLIP2, ATP6V0E2, ZIC1, EPHB1, MPDZ, TNFAIP6, LRP4, DIPK1C, HSP90AA1, PFN2, METRN, ADGRL4, MRFAP1, PLPP3, CDON, YWHAE, GPR37L1, TRIM47, FZD3, HOXD10, CDKN2A, IL36G, TMEM47, LHFPL6, CTNNA2,
TSPAN11, GRIK3, HMX1, LDLRAD3, ENHO, TNIK, JUN, FLT4, SEPTIN8, NDFIP1, FOXG1, KMO, RHEB, PSD2, OLIG1, SERPINB2, SLC6A11, NES, HMGCS1, ANXA11, TRIM2, CNN2, DENND2B, LIX1, FAM171A1,
NKAIN4, SULT1C4, PXDNL, SALL3, MAP2, MYEF2, CNTFR, CRIP2, CXCL3, PEG10, COLGALT2, VIM, CCRL2, CPNE2, CALCRL, MBNL1, SGCB, APBA2, ABAT, CYP4F24P, ADGRV1, GDPD2, MARCKS, STOX2, ELOVL2,
POU3F2, ADGRB2, RND2, RAP2A, FAM187A, NKAIN3, VAMP8, TCF12, PTCH1, IGFBP2, RAMP2, RTL8C, AUTS2, COL1A2, KLHDC8A, SLC35F1, NLGN3, GABBR1, ARHGAP21, S100B, SPAG9, SEPTIN3, GDI1, DCHS1, B3GAT1,
DNAAF19, ARHGDIB, RCN2, LRRFIP1, STAT6, TUB, TRIM67, VANGL2, NLGN1, FGF1, SMOC1, HMGN1, ELMOD1, PRXL2A, ADGRB3, NR2E1, FXYD5, RCN1, HSPA1A, KCNJ10, SLAIN1, TMEM178B, ADGRG1, FAM181A, IKZF1,
RHOJ, DENND5A, KBTBD11, CHST10, RUFY3, FLT1, NTM, ITM2C, PTPRD, SCARA3, SEMA5B, PRELID2P1, HEPN1, TMEM229A, SHC3, LSAMP, PSD4, EPN2, DNER, DTX4, CLIP3, APCDD1, SLITRK2, TUBA1A, UNC13D
